# CTP synthase activity

Organism: Dictyostelium discoideum
Source: Gene Ontology annotations
Aspect: molecular function
Evidence codes: IBA biological aspect of ancestor; IEA electronic annotation; ISS sequence or structural similarity

Catalysis of the reaction: ATP + UTP + glutamine + H20= ADP + phosphate + CTP + glutamate.

Genes annotated directly (1):
- ctps (CTP synthase): enables, IEA; ISS; IBA

Identifier: GO:0003883
Parent terms: is a ligase activity, forming carbon-nitrogen bonds
